# MP_ABNORMAL_EPIDERMAL_IMMUNE_COMPARTMENT

Organism: Mus musculus
Source: MSigDB 2026.2.Mm, Mammalian Phenotype Ontology

any anomaly in the constitution or organization of the immune cells residing in the skin epidermal layer

Members (9):
- Mkrn2 (makorin, ring finger protein, 2)
- Ifnlr1 (interferon lambda receptor 1)
- Nacc2 (nucleus accumbens associated 2, BEN and BTB (POZ) domain containing)
- Zdhhc2 (zinc finger, DHHC domain containing 2)
- Ttc7 (tetratricopeptide repeat domain 7)
- Skint2 (selection and upkeep of intraepithelial T cells 2)
- Bivm (basic, immunoglobulin-like variable motif containing)
- Cnot4 (CCR4-NOT transcription complex, subunit 4)
- Sh3bgrl3 (SH3 domain binding glutamic acid-rich protein-like 3)

Exact source: MP:0013406
